Organism: Mus musculus
Source: Gene Ontology annotations
Aspect: molecular function
Further genes annotated only to more specific terms: 685
Evidence codes: IBA biological aspect of ancestor; IDA direct assay; IEA electronic annotation; ISO sequence orthology; ISS sequence or structural similarity

Genes annotated directly (11):
- Cpt2 (carnitine palmitoyltransferase 2): enables, IEA; ISS; ISO
- Dgat1 (diacylglycerol O-acyltransferase 1): enables, ISO
- Lpgat1: enables, IEA; IBA
- Hgsnat (heparan-alpha-glucosaminide N-acetyltransferase): enables, ISS; IEA; ISO
- Agpat5 (1-acylglycerol-3-phosphate O-acyltransferase 5): enables, IEA; IBA
- Lipc (lipase C, hepatic type): enables, ISO
- Dlst (dihydrolipoamide S-succinyltransferase): enables, IEA; ISS; ISO
- Lclat1: enables, IDA PMID:15152008; IEA; IBA
- Mboat1 (membrane bound O-acyltransferase domain containing 1): enables, IBA
- Ep300 (E1A binding protein p300): enables, IEA; ISO
- Mboat2 (membrane bound O-acyltransferase domain containing 2): enables, IBA

Genes annotated directly: enables, IEA (38):
Acaa1b, Scp2, Crat, Fasn, Crot, Dbt, Zdhhc25, Chat, Tafazzin, Agpat4, Dlat, Agpat3, Agpat1, Pigw, Gpat4, Acaa2, Cpt1c, Acat3, Acat1, Gpat2, Lpcat2b, Pdhx, Hmgcs2, Hmgcs1, Cpt1a,
Acaa1a, Gpam, Tmem68, Hadhb, Agpat2, Gpat3, Gnpat, Cpt1b, Lpcat2, Acat2, Lpcat4, Lpcat1, Oxsm

Shown not to apply (1):
Plaat3

GO term: acyltransferase activity
Catalysis of the transfer of an acyl group from one compound (donor) to another (acceptor).
Identifier: GO:0016746
Synonyms: transferase activity, transferring acyl groups
Parent terms: is a transferase activity
Child terms with annotated genes: acyltransferase activity, transferring groups other than amino-acyl groups (242); aminoacyltransferase activity (489); acyltransferase activity, acyl groups converted into alkyl on transfer (6); amino acid acyltransferase activity (19)
